# TG(15:0/22:6(4Z,7Z,10Z,13Z,16Z,19Z)/18:4(6Z,9Z,12Z,15Z))

Organism: Homo sapiens
Source: Harmonizome dataset HMDB Metabolites of Enzymes
Set type: metabolite
Association: protein-metabolite associations by manual literature curation
Measurement: association by literature curation

Genes (34):
LIPF CETP PLB1 PNPLA3 LIPG P4HB CES1 LIPC LPL APOA5 PNLIPRP1 CD36 SLC27A1 APOE CEL MGLL CPT1A LIPA MOGAT3 MOGAT2 APOB LIPE PNLIPRP2 APOC3 APOA4
MTTP APOA1 PNPLA4 DGAT2 DGAT1 CPT2 MOGAT1 CPT1B PNLIP

Link: http://www.hmdb.ca/metabolites/HMDB43795
